# eukaryotic initiation factor 4E binding

Organism: Xenopus tropicalis
Source: Gene Ontology annotations
Aspect: molecular function
Evidence codes: IBA biological aspect of ancestor; IEA electronic annotation

Binding to eukaryotic initiation factor 4E, a polypeptide factor involved in the initiation of ribosome-mediated translation.

Genes annotated directly (1):
- eif4ebp2 (eukaryotic translation initiation factor 4E binding protein 2): enables, IEA; IBA

Identifier: GO:0008190
Synonyms: eIF4E binding
Parent terms: is a translation initiation factor binding
